Gene set: MP:0001701 incomplete embryo turning
Species: Mus musculus
Database: Enrichr library MGI Mammalian Phenotype 2017
Set type: genes associated with a phenotype

Genes (59):
- Alg5 (ALG5 dolichyl-phosphate beta-glucosyltransferase)
- Apc (APC, WNT signaling pathway regulator)
- Arf4 (ARF GTPase 4)
- Bmp2 (bone morphogenetic protein 2)
- Ccnf (cyclin F)
- Csk (c-src tyrosine kinase)
- Cyp26a1 (cytochrome P450, family 26, subfamily a, polypeptide 1)
- Dad1 (defender against cell death 1)
- Disp1 (dispatched RND transporter family member 1)
- Dync2li1 (dynein cytoplasmic 2 light intermediate chain 1)
- Elp1 (elongator complex protein 1)
- Ep300 (E1A binding protein p300)
- Epb41l5 (erythrocyte membrane protein band 4.1 like 5)
- Fn1 (fibronectin 1)
- Folr1 (folate receptor alpha)
- Glmn (glomulin, FKBP associated protein)
- Has2 (hyaluronan synthase 2)
- Huwe1 (HECT, UBA and WWE domain containing 1)
- Ipmk (inositol polyphosphate multikinase)
- Itga5 (integrin alpha 5 (fibronectin receptor alpha))
- Kat7 (K(lysine) acetyltransferase 7)
- Kdm2a (lysine (K)-specific demethylase 2A)
- Kdm8 (lysine (K)-specific demethylase 8)
- Kif3a (kinesin family member 3A)
- Kif3b (kinesin family member 3B)
- Krit1 (KRIT1, ankyrin repeat containing)
- Lhx1 (LIM homeobox protein 1)
- Mdfi (MyoD family inhibitor)
- Mgat1 (mannoside acetylglucosaminyltransferase 1)
- Mtor (mechanistic target of rapamycin kinase)
- Nckap1 (NCK-associated protein 1)
- Nr6a1 (nuclear receptor subfamily 6, group A, member 1)
- Opa1 (OPA1, mitochondrial dynamin like GTPase)
- Paxip1 (PAX interacting (with transcription-activation domain) protein 1)
- Pdgfra (platelet derived growth factor receptor, alpha polypeptide)
- Pdpk1 (3-phosphoinositide dependent protein kinase 1)
- Pitx2 (paired-like homeodomain transcription factor 2)
- Pnpla6 (patatin-like phospholipase domain containing 6)
- Procr (protein C receptor, endothelial)
- Pten (phosphatase and tensin homolog)
- Ptk7 (PTK7 protein tyrosine kinase 7)
- Ptprb (protein tyrosine phosphatase receptor type B)
- Qki (quaking, KH domain containing RNA binding)
- Rapgef2 (Rap guanine nucleotide exchange factor (GEF) 2)
- Rdh10 (retinol dehydrogenase 10 (all-trans))
- Setd2 (SET domain containing 2)
- Smad1 (SMAD family member 1)
- Smad5 (SMAD family member 5)
- Smo (smoothened, frizzled class receptor)
- Ss18 (SS18, subunit of BAF chromatin remodeling complex)
- Stk11 (serine/threonine kinase 11)
- Sufu (SUFU negative regulator of hedgehog signaling)
- T (brachyury, T-box transcription factor T)
- Tal1 (T cell acute lymphocytic leukemia 1)
- Ttbk2 (tau tubulin kinase 2)
- Ubr5 (ubiquitin protein ligase E3 component n-recognin 5)
- Vangl2 (VANGL planar cell polarity 2)
- Yap1 (yes-associated protein 1)
- Zeb2 (zinc finger E-box binding homeobox 2)
